# NMC-G1

Organism: Homo sapiens
Source: Harmonizome dataset Sanger Dependency Map Cancer Cell Line Proteomics
Set type: cell line
Association: gene-cell line associations by differential expression of genes across cell lines
Measurement: protein expression by mass spectrometry

Higher abundance (99):
ACADL AFAP1 AHDC1 AKAP12 ANKRD22 AP1G1 APOOL ARB2A ASCC2 AVEN BAK1 BAZ2A BLOC1S3 BNIP1 CALD1 CAPZA2 CAST CDC42 CDC50A CEMIP CFTR CIT COMMD8 CRBN CRYBG1
CUL4B DAP DCBLD1 DDX10 DKK3 DNAJC30 DOCK2 DOCK7 EFHD2 EHD4 EPHB2 FBLIM1 FHL2 FLNB GOPC KCTD5 LOC101926989 LZTFL1 MAP2K4 MLKL MOV10 MVB12A MYH9 MYL6 NAALAD2
NEK5 NEXN NLRP2 NRP2 OAS2 OFD1 PALLD PAWR PDCD2 PDLIM4 PDLIM5 PDLIM7 PDS5A PLS3 PPP1R12A PRDM15 PREX1 PTPN13 PXN RAB11FIP5 RAB8B RAI14 SERPINB3 SETD1A SGPL1
SLC4A7 SMAD3 STAM SZRD1 TCEAL3 THBS1 TINAGL1 TMEM41B TNS3 TOM1L2 TPM1 TPM2 TRIM56 TRIOBP TRIP4 TRIP6 TRPT1 TUBB4A TXNRD1 USP11 VPS16 WDR44 XIAP YTHDC2

Lower abundance (100):
HSF1, NUDT8, MEA1, PHF14, ARNT, CCDC167, LRRC8E, XPO7, EMC3, TYMS, MAX, RBM7, RBM8A, SDAD1, MPP1, RPRD2, CGNL1, LOC100129636, EP400, TXN2, C1orf52, RNF5, WTAP, KIF4A, MED6,
USF1, TRMT1L, ANKRD54, NR2C2, HMG20B, SLC35F6, MIEF1, CTNNBL1, STAG2, RPS27, MAPK15, KDM3B, LRRC1, SNRPF, TMEM106B, TBC1D1, SF3B3, CDK9, EIF4A3, PCBP3, NHP2, OS9, XPO5, GCG, CRIPT,
RBM10, KIAA1549, KRI1, MOB2, NOLC1, LONRF2, SRSF5, POLR2H, PLRG1, STK11IP, RBM25, SRRM1, RFK, U2SURP, HNRNPA3, NOP58, HAT1, RCOR3, KDM2A, FMNL1, MIR513A1, MRFAP1, PIP4K2B, PIK3C2A, SNUPN,
ZC3H11A, BCL11B, CHERP, NOA1, CCDC43, GPR35, DKC1, CUL2, GTF3C1, RNPS1, SNW1, TOP2A, SF3B1, AMPH, RBM6, FOXK2, RBM15, MPHOSPH10, CEP97, CCDC93, RBM4, SNX33, EHMT2, DNAJC16, EMID1

Link: https://cellmodelpassports.sanger.ac.uk/passports/SIDM00575
